# early endosome to late endosome transport

Organism: Bos taurus
Source: Gene Ontology annotations
Aspect: biological process
Evidence codes: IBA biological aspect of ancestor; IEA electronic annotation; ISS sequence or structural similarity

The directed movement of substances, in membrane-bounded vesicles, from the early sorting endosomes to the late sorting endosomes.

Genes annotated directly (6):
- RILP (Rab interacting lysosomal protein): involved in, IBA; IEA
- ANKRD27 (ankyrin repeat domain 27): involved in, IBA
- FHIP1B (FHF complex subunit HOOK interacting protein 1B): involved in, ISS; IBA
- DMXL1 (Dmx like 1): involved in, IBA
- WDR91 (WD repeat domain 91): involved in, IEA; ISS; IBA
- PTPN23 (protein tyrosine phosphatase non-receptor type 23): involved in, IBA; IEA

Genes annotated directly: involved in, IEA (8):
HOOK1, SNF8, LMTK2, AKTIP, HOOK2, WDR81, ATG14, SNX16

Genes annotated directly: involved in, ISS (4):
- BECN1 (beclin 1)
- EMP2 (epithelial membrane protein 2)
- HOOK3 (hook microtubule tethering protein 3)
- RAB7A (RAB7A, member RAS oncogene family)

Identifier: GO:0045022
Parent terms: is a vesicle-mediated transport between endosomal compartments
